Pathway: p63 transcription factor network
Species: Rattus norvegicus
Database: NCI-Nature Pathway Interaction Database, Enrichment Map gene sets
Note: members projected from human orthologs

Genes (1):
- Tp63 (tumor protein p63)
